atrioventricular node cell development
Macaca mulatta, Gene Ontology annotations

The process whose specific outcome is the progression of an atrioventricular (AV) node cell over time, from its formation to the mature state.

Identifier: GO:0060928
Synonyms: AV node cell development
Parent terms: is a cardiac pacemaker cell development; part of atrioventricular node cell differentiation
Aspect: biological process
Evidence codes: IEA electronic annotation

Genes annotated directly (3):
- BMPR1A (bone morphogenetic protein receptor type 1A): involved in, IEA
- MAML1 (mastermind like transcriptional coactivator 1): involved in, IEA
- TBX5 (T-box transcription factor 5): involved in, IEA
